# PMC8733666-DataSheet1.xlsx-Table S6-Supplementary Table 6 IRRGs Significantly Related To OS Of PDAC Patients In The PACA-AU Cohort PTF1A

Organism: Homo sapiens
Source: Enrichr library Rummagene transcription factors
Set type: gene sets mined from supplementary tables of open-access papers
Resource: https://rummagene.com/

Genes (32):
UNC13D, CD70, PTGER2, IL20RB, ITGB1, TGM2, BTG2, ADM, SGMS2, MMP14, TNFSF18, GPSM3, CEBPB, ITGA5, EREG, LGALS9B, IL33, HAS2, IRAK2, LGALS9C, EBI3, NAMPT, MIF, DCBLD2, STAT5B,
IL1A, TREM1, EGFR, TICAM2, LYZ, LGALS9, P2RY2

Study: PMC8733666
